Cell type: T cells, Lung
Species: Mus musculus
Database: singleCellBase
Subtypes: Activated T helper 2; T helper; Gamma delta T cell; T cell; C1; C5; C6; C7; C0; C8; C3; C10; CD4/CD8 T cells
Papers: Neuropeptide CGRP Limits Group 2 Innate Lymphoid Cell Responses and Constrains Type 2 Inflammation | beta2 Integrins differentially regulate gammadelta T cell subset thymic development and peripheral maintenance | Lung Single-Cell Signaling Interaction Map Reveals Basophil Role in Macrophage Imprinting | High-dimensional analysis reveals a pathogenic role of inflammatory monocytes in experimental diffuse alveolar hemorrhage | Murine single-cell RNA-seq reveals cell-identity- and tissue-specific trajectories of aging
Tissue: Lung

Markers, PMID 31353223 (3):
Il1rl1 Cd4 Cd247

Markers, PMID 31353223 (2):
Cd4, Cd247

Markers, PMID 32848068 (4):
- Cdk6 (cyclin dependent kinase 6)
- Gzma (granzyme A)
- Scart1 (scavenger receptor family member expressed on T cells 1)
- Trdv4 (T cell receptor delta variable 4)

Markers, PMID 30318149 (1):
- Trbc2 (T cell receptor beta, constant 2)

Markers, PMID 31391335 (2):
- Cd3d (CD3 antigen, delta polypeptide)
- Cd3e (CD3 antigen, epsilon polypeptide)

Markers, PMID 31754020 (1):
Cd3e

Markers, PMID 31883968 (2):
- Cd4 (CD4 antigen)
- Sell (selectin, lymphocyte)

Markers, PMID 31883968 (2):
- Cd44 (CD44 antigen)
- Sell (selectin, lymphocyte)

Markers, PMID 31883968 (2):
Cd4, Foxp3

Markers, PMID 31883968 (2):
Cd44, Mki67

Markers, PMID 31883968 (2):
- Cd8a (CD8 subunit alpha)
- Sell (selectin, lymphocyte)

Markers, PMID 31883968 (2):
Cd8a, Sell

Markers, PMID 31883968 (1):
- Klrg1 (killer cell lectin-like receptor subfamily G, member 1)

Markers, PMID 31883968 (3):
- Gzmb (granzyme B)
- Gzma (granzyme A)
- Sell (selectin, lymphocyte)

Markers, PMID 32101596 (5):
- Cd247 (CD247 antigen)
- CD8
- Cd4 (CD4 antigen)
- Ifng (interferon gamma)
- Stab1 (stabilin 1)

Markers, PMID 32317643 (1):
- Cd3e (CD3 antigen, epsilon polypeptide)

Markers, PMID 32461220 (1):
Cd3e

Markers, PMID 32473656 (6):
Cd28, Cd3d, Cd3e, Cd3g, Cd4, Ifng

Markers, PMID 32581358 (2):
Cd3e Cd68

Markers, PMID 33357452 (1):
Cd3d
